autosomal recessive spinocerebellar ataxia 17
Homo sapiens, Alliance of Genome Resources disease annotations

An autosomal recessive cerebellar ataxia that has material basis in homozygous mutation in the CWF19L1 gene on chromosome 10q24.

Identifier: DOID:0080064
Synonyms: CWF19L1-RELATED CONDITION; SCAR17
Parent terms: is a autosomal recessive cerebellar ataxia
Evidence codes: IAGP association of genotype and phenotype

Associated genes (1):
- CWF19L1 (CWF19 like cell cycle control factor 1): implicated, IAGP
